# COVID19-Nsp12 protein host PPI from Krogan

Organism: Homo sapiens
Source: Enrichr library COVID-19 Related Gene Sets 2021
Set type: gene sets from coronavirus studies: infection signatures, host interactors and screen hits
Resource: https://maayanlab.cloud/covid19/

Genes (20):
- AKAP8 (A-kinase anchoring protein 8)
- BCKDK (branched chain keto acid dehydrogenase kinase)
- CRTC3 (CREB regulated transcription coactivator 3)
- LARP4B (La ribonucleoprotein 4B)
- MYCBP2 (MYC binding protein 2)
- PDZD11 (PDZ domain containing 11)
- PLEKHA5 (pleckstrin homology domain containing A5)
- PPIL3 (peptidylprolyl isomerase like 3)
- PRRC2B (proline rich coiled-coil 2B)
- RBM41 (RNA binding motif protein 41)
- RIPK1 (receptor interacting serine/threonine kinase 1)
- SBNO1 (strawberry notch homolog 1)
- SLU7 (spliceosome associated SLU7)
- TCF12 (transcription factor 12)
- TYSND1 (trypsin like peroxisomal matrix peptidase 1)
- UBAP2 (ubiquitin associated protein 2)
- UBAP2L (ubiquitin associated protein 2 like)
- USP54 (ubiquitin specific peptidase 54)
- ZC3H7A (zinc finger CCCH-type containing 7A)
- ZNF318 (zinc finger protein 318)
